regulation of endothelial tube morphogenesis
Mus musculus, Gene Ontology annotations

Any process that modulates the frequency, rate or extent of endothelial tube morphogenesis.

Identifier: GO:1901509
Parent terms: is a regulation of morphogenesis of an epithelium
Regulates: regulates endothelial tube morphogenesis
Child terms with annotated genes: positive regulation of endothelial tube morphogenesis (3)
Aspect: biological process
Evidence codes: IEA electronic annotation; ISO sequence orthology; ISS sequence or structural similarity

Genes annotated directly (4):
- Fgf1 (fibroblast growth factor 1): involved in, ISS; IEA; ISO
- Cxcl10 (C-X-C motif chemokine ligand 10): involved in, IEA; ISO
- Foxp1 (forkhead box P1): involved in, ISO
- Adamts12 (ADAM metallopeptidase with thrombospondin type 1 motif 12): involved in, IEA; ISO

Further genes annotated to more specific terms (3):
- Lcn2 (lipocalin 2)
- Alox12 (arachidonate 12-lipoxygenase)
- Itgax (integrin alpha X)
